inner renal medulla
Mus musculus, Alliance of Genome Resources curated wild-type expression

Identifier: EMAPA:28349
Parent terms: part of renal medulla
Child terms with annotated genes: loop of Henle, inner medullary portion (167); inner medullary interstitium (65); inner medullary collecting duct (148)
Aspect: anatomical structure

Genes expressed here (251):
- Slc43a2: (TS26, RNA in situ)
- Epha7 (Eph receptor A7): (TS26, RNA in situ)
- AA986860: (TS26, RNA in situ)
- Ly6a (lymphocyte antigen 6 family member A): (TS26, RNA in situ)
- Cdkn1c: (TS26, RNA in situ)
- Dip2a: (TS28, knock-in reporter) PMID:26605542
- Tinag: (TS26, RNA in situ)
- Idh1: (TS28, RNA in situ)
- Slc35a3: (TS26, RNA in situ)
- Igsf5: (TS26, RNA in situ)
- Ctnna1: (TS26, RNA in situ); (TS28, RNA in situ)
- Mdk: (TS26, RNA in situ)
- Fgf1: (TS26, RNA in situ)
- Fxyd2: (TS28, RNA in situ)
- Map3k7: (TS26, RNA in situ)
- Nudt19: (TS26, RNA in situ)
- Slc17a3: (TS28, RNA in situ)
- Dll1: (TS28, RNA in situ); (TS27, RNA in situ)
- Gclc: (TS26, RNA in situ)
- Dcdc2a: (TS26, RNA in situ)
- Slc4a4: (TS26, RNA in situ)
- Vav3: (TS28, RNA in situ); (TS26, RNA in situ)
- Sfi1: (TS26, RNA in situ)
- Lig1: (TS28, RNA in situ); (TS26, RNA in situ)
- Foxi1: (TS26, RNA in situ); (TS28, RNA in situ)
- Aqp3: (TS28, RNA in situ)
- Mecom: (TS26, RNA in situ)
- Gng2: (TS28, RNA in situ)
- Bsnd: (TS26, RNA in situ); (TS28, RNA in situ)
- Tjp1: (TS26, RNA in situ)
- Tpcn2: (TS28, RNA in situ) PMID:19557428
- Sema5a: (TS26, RNA in situ)
- Csrp1: (TS26, RNA in situ)
- Spp1: (TS28, RNA in situ)
- Anp32b: (TS26, RNA in situ)
- Lamc1: (TS26, RNA in situ)
- Gata2: (TS28, RNA in situ); (TS26, RNA in situ)
- Tbc1d14: (TS26, RNA in situ)
- Anxa11: (TS28, RNA in situ); (TS26, RNA in situ)
- Krt8: (TS26, RNA in situ)
- Adh1: (TS28, RNA in situ); (TS26, RNA in situ)
- Ptger1: (TS28, RNA in situ) PMID:35037469
- Clcnkb: (TS26, RNA in situ); (TS28, RNA in situ)
- Rassf9 (Ras association (RalGDS/AF-6) domain family (N-terminal) member 9): (TS26, RNA in situ)
- Shh (sonic hedgehog signaling molecule): (TS27, RNA in situ) PMID:12399320
- Aqp4: (TS26, RNA in situ); (TS28, RNA in situ)
- Cxcl12 (C-X-C motif chemokine ligand 12): (TS26, RNA in situ); (TS28, RNA in situ)
- Ppm1l: (TS26, RNA in situ)
- Dcn: (TS26, RNA in situ)
- Kcnj16 (potassium inwardly-rectifying channel, subfamily J, member 16): (TS26, RNA in situ)
- Calm2: (TS28, RNA in situ)
- Penk: (TS26, RNA in situ)
- Adgra3: (TS26, RNA in situ)
- Pde11a: (TS28, immunohistochemistry) PMID:33127481
- Stc1: (TS26, RNA in situ)
- Wnt11: (TS26, RNA in situ)
- Anpep: (TS26, RNA in situ)
- Gas5: (TS26, RNA in situ)
- Gstm2: (TS28, RNA in situ); (TS26, RNA in situ)
- Cd2ap: (TS26, RNA in situ); (TS28, RNA in situ)
- Scnn1g: (TS28, RNA in situ); (TS26, RNA in situ)
- Krt7: (TS26, RNA in situ); (TS28, RNA in situ)
- Wnt4 (WNT family member 4): (TS28, RNA in situ); (TS27, RNA in situ); 1 more
- Pkd1: (TS26, immunohistochemistry) PMID:9140045; (TS27, immunohistochemistry) PMID:9140045; 1 more
- Rbm47: (TS26, RNA in situ)
- Gcsh: (TS26, RNA in situ)
- Pdgfra: (TS26, RNA in situ)
- Kcnj1: (TS26, RNA in situ); (TS28, RNA in situ)
- Olfml3: (TS28, RNA in situ); (TS26, RNA in situ)
- Sema3a: (TS26, RNA in situ)
- Clcnka: (TS26, RNA in situ)
- Ugt2b34: (TS26, RNA in situ)
- Kcnd2: (TS26, RNA in situ)
- Nfat5: (TS26, RNA in situ)
- Slc25a3: (TS28, RNA in situ); (TS26, RNA in situ)
- Aldoa: (TS26, RNA in situ); (TS28, RNA in situ)
- Prdx1: (TS28, RNA in situ)
- Sostdc1: (TS26, RNA in situ)
- Cldn8: (TS26, RNA in situ); (TS28, RNA in situ)
- Kcnk1: (TS28, RNA in situ)
- Coxfa4: (TS26, RNA in situ)
- Ugt1a6b: (TS26, RNA in situ); (TS28, RNA in situ)
- Mboat1 (membrane bound O-acyltransferase domain containing 1): (TS26, RNA in situ)
- Tmem176a: (TS26, RNA in situ)
- Krt18: (TS26, RNA in situ); (TS28, RNA in situ)
- Cdh1: (TS26, RNA in situ)
- Gm2a: (TS26, RNA in situ)
- Lama1: (TS26, RNA in situ)
- Csnk1a1: (TS28, RNA in situ)
- Negr1: (TS26, RNA in situ)
- Enpp2 (ectonucleotide pyrophosphatase/phosphodiesterase 2): (TS26, RNA in situ)
- Slc5a3: (TS26, RNA in situ)
- Sort1: (TS26, RNA in situ)
- Sorl1: (TS26, RNA in situ)
- Trmt10c: (TS26, RNA in situ)
- Pax8: (TS28, RNA in situ)
- Tpi1: (TS26, RNA in situ); (TS28, RNA in situ)
- Slc9a3: (TS26, RNA in situ)
- Clu: (TS26, RNA in situ)
- Dlst: (TS26, RNA in situ)
- Sema3c: (TS26, RNA in situ)
- B4galt6: (TS28, RNA in situ); (TS26, RNA in situ)
- Dstyk: (TS28, immunohistochemistry) PMID:23862974; (TS26, immunohistochemistry) PMID:23862974
- Fhod1 (formin homology 2 domain containing 1): (TS28, RNA in situ); (TS26, RNA in situ)
- Aqp2: (TS26, RNA in situ); (TS28, immunohistochemistry) PMID:23862974; 2 more
- Pamr1: (TS26, RNA in situ)
- Aqp6: (TS28, RNA in situ)
- Tmod3: (TS26, RNA in situ)
- Zfp7: (TS26, RNA in situ)
- Wnk4: (TS26, RNA in situ)
- Hoxa13: (TS26, RNA in situ)
- Glud1 (glutamate dehydrogenase 1): (TS26, RNA in situ)
- Ezr: (TS28, RNA in situ); (TS26, RNA in situ)
- Slc14a2 (solute carrier family 14 (urea transporter), member 2): (TS26, RNA in situ); (TS28, RNA in situ)
- Ccdc198: (TS26, RNA in situ)
- Zeb2: (TS26, RNA in situ)
- Atp1b1: (TS26, RNA in situ); (TS28, RNA in situ)
- Acadm (acyl-Coenzyme A dehydrogenase, medium chain): (TS26, RNA in situ)
- Trp53bp2: (TS28, RNA in situ)
- Col4a1: (TS26, RNA in situ)
- Ptch1: (TS27, RNA in situ); (TS28, RNA in situ)
- Wnt9b: (TS28, RNA in situ); (TS27, RNA in situ); 1 more
- Ptgs2: (TS27, RNA in situ) PMID:39639083; (TS28, RNA in situ) PMID:39639083
- Lamb1: (TS26, RNA in situ); (TS28, RNA in situ)
- Plekha1 (pleckstrin homology domain containing A1): (TS26, RNA in situ)
- Arc: (TS26, RNA in situ); (TS28, RNA in situ)
- Chrnb2: (TS26, RNA in situ)
- Slc18a1: (TS28, RNA in situ)
- Aldh7a1: (TS26, RNA in situ)
- Krt23: (TS28, RNA in situ); (TS26, RNA in situ)
- Gria1: (TS27, RNA in situ) PMID:39639083; (TS28, RNA in situ) PMID:39639083
- Emilin1: (TS26, RNA in situ)
- Sdhd: (TS26, RNA in situ)
- Ctnnb1 (catenin beta 1): (TS28, RNA in situ)
- Crym: (TS27, RNA in situ); (TS25, RNA in situ); 1 more
- Zfp536: (TS26, RNA in situ)
- Muc20: (TS26, RNA in situ); (TS28, RNA in situ)
- Grik2: (TS26, RNA in situ)
- Pla2g4a: (TS26, RNA in situ)
- Chst2: (TS26, RNA in situ)
- Tnc: (TS28, immunohistochemistry) PMID:2440899
- Mal: (TS26, RNA in situ); (TS28, RNA in situ)
- Slc6a18: (TS26, RNA in situ); (TS28, RNA in situ)
- Cpt1a: (TS26, RNA in situ)
- Cux1: (TS27, RNA in situ) PMID:8840273
- Tmem100: (TS27, RNA in situ)
- Slc25a30: (TS26, RNA in situ)
- Atp6v1b1: (TS28, RNA in situ)
- Mgst1: (TS26, RNA in situ)
- Aldh4a1: (TS26, RNA in situ)
- Slc1a1: (TS26, RNA in situ)
- L1cam: (TS28, RNA in situ)
- Slc8a1: (TS26, RNA in situ)
- Acat2 (acetyl-Coenzyme A acetyltransferase 2): (TS26, RNA in situ)
- Slc22a6: (TS28, RNA in situ)
- Ube4b (ubiquitination factor E4B): (TS26, RNA in situ); (TS28, RNA in situ)
- Ldha: (TS26, RNA in situ); (TS28, RNA in situ)
- Fabp3: (TS26, RNA in situ)
- Rhbg: (TS28, RNA in situ)
- Mdh2: (TS28, RNA in situ)
- Cldn10: (TS26, RNA in situ); (TS28, RNA in situ)
- Scnn1b: (TS26, RNA in situ)
- Frk: (TS26, RNA in situ); (TS28, RNA in situ)
- Atp6v1e1: (TS26, RNA in situ)
- Cdh11: (TS26, RNA in situ)
- Cdh6: (TS26, RNA in situ)
- Col18a1: (TS28, RNA in situ)
- Got2: (TS26, RNA in situ)
- Eps8: (TS26, RNA in situ)
- Gna14: (TS26, RNA in situ)
- Cldn1: (TS26, RNA in situ)
- Ap1m2: (TS26, RNA in situ)
- Mif: (TS26, RNA in situ)
- Acaa2: (TS26, RNA in situ)
- Slc25a5: (TS26, RNA in situ)
- Aldh9a1: (TS28, RNA in situ); (TS26, RNA in situ)
- Kank1: (TS26, RNA in situ)
- Abr: (TS28, RNA in situ); (TS26, RNA in situ)
- Fyn: (TS26, RNA in situ)
- Slc16a7: (TS26, RNA in situ)
- Agtr2: (TS27, RNA in situ) PMID:7731139
- Lef1: (TS26, RNA in situ)
- Mt1: (TS26, RNA in situ)
- Slc14a1: (TS28, RNA in situ)
- Arhgap24: (TS26, RNA in situ); (TS28, RNA in situ)
- Prss8: (TS28, RNA in situ); (TS26, RNA in situ)
- Plekha5: (TS26, RNA in situ)
- Ca2: (TS28, RNA in situ); (TS26, RNA in situ)
- Fgfr2: (TS28, immunohistochemistry) PMID:23862974; (TS26, RNA in situ)
- Wt1 (WT1 transcription factor): (TS27, RNA in situ)
- Hhex: (TS28, RNA in situ)
- Clcn5: (TS26, RNA in situ)
- Dld: (TS26, RNA in situ)
- Gprc5c: (TS28, RNA in situ); (TS26, RNA in situ)
- Gsr: (TS26, RNA in situ)
- Lama5: (TS26, RNA in situ)
- Gpi1: (TS26, RNA in situ)
- App: (TS26, RNA in situ)
- Gucy1a1: (TS26, RNA in situ)
- Prr5l: (TS26, RNA in situ)
- Actc1: (TS28, RNA in situ); (TS26, RNA in situ)
- Ca4: (TS26, RNA in situ)
- Aqp1: (TS28, RNA in situ); (TS28, immunohistochemistry)
- Cxxc4 (CXXC finger 4): (TS26, RNA in situ)
- Pla2g2f: (TS28, RNA in situ)
- Cycs (cytochrome c, somatic): (TS26, RNA in situ)
- Slc12a1: (TS26, RNA in situ)
- Cdk4: (TS26, RNA in situ)
- Hif1a: (TS28, RNA in situ) PMID:39639083; (TS27, RNA in situ) PMID:39639083
- Dab2: (TS26, RNA in situ)
- Plau: (TS26, RNA in situ); (TS28, RNA in situ)
- Adamts16: (TS26, RNA in situ)
- Gss: (TS26, RNA in situ)
- Vim: (TS26, RNA in situ)
- Sox9: (TS27, RNA in situ)
- Prokr1: (TS28, RNA in situ)
- Eps8l2: (TS26, RNA in situ)
- Umod: (TS28, RNA in situ); (TS28, immunohistochemistry)
- Tnnc1: (TS26, RNA in situ)
- Uqcrc1: (TS28, RNA in situ); (TS26, RNA in situ)
- Aldh1a2: (TS26, RNA in situ)
- Ctnnd1: (TS26, RNA in situ)
- Ccnd1: (TS26, RNA in situ)
- Slc4a11: (TS28, RNA in situ); (TS26, RNA in situ)
- Folr1: (TS26, RNA in situ)
- Aard: (TS28, RNA in situ)
- Gpx6: (TS26, RNA in situ)
- Plat: (TS28, RNA in situ)
- Calb1: (TS28, immunohistochemistry)
- Mdh1: (TS26, RNA in situ)
- Sim1: (TS26, RNA in situ)
- Hipk2: (TS26, RNA in situ)
- Aldh1a3: (TS28, RNA in situ)
- Cfh (complement component factor h): (TS26, RNA in situ); (TS28, RNA in situ)
- Slc19a1: (TS28, RNA in situ)
- Ttr: (TS28, RNA in situ)
- Pde8b: (TS26, RNA in situ); (TS28, RNA in situ)
- C1qbp: (TS28, RNA in situ)
- Wscd1: (TS26, RNA in situ)
- Pdha1 (pyruvate dehydrogenase E1 alpha 1): (TS28, RNA in situ); (TS26, RNA in situ)
- Adgrg1: (TS28, RNA in situ); (TS26, RNA in situ)
- Bmp4: (TS26, RNA in situ)
- Cldn19: (TS26, RNA in situ)
- Aktip: (TS26, RNA in situ)
- Ifit1: (TS26, RNA in situ)
- Col6a1: (TS26, RNA in situ)
- Afp: (TS26, RNA in situ)
- Pou3f3: (TS26, RNA in situ) PMID:17875669
- Slc16a12: (TS26, RNA in situ)
- Ccnd2: (TS26, RNA in situ)
- Slc39a8: (TS26, RNA in situ)

Further genes annotated to more specific terms (81):
- Ing4 (inhibitor of growth family, member 4)
- Arnt2 (aryl hydrocarbon receptor nuclear translocator 2)
- Ptpn11 (protein tyrosine phosphatase, non-receptor type 11)
- Klf3 (Kruppel-like transcription factor 3 (basic))
- Slc35b1 (solute carrier family 35, member B1)
- Lyve1 (lymphatic vessel endothelial hyaluronan receptor 1)
- Tcf21 (transcription factor 21)
- Trp53 (transformation related protein 53)
- Adk (adenosine kinase)
- E2f1 (E2F transcription factor 1)
- Zbtb7a (zinc finger and BTB domain containing 7a)
- Cttn (cortactin)
- Anxa13 (annexin A13)
- Cited2 (Cbp/p300-interacting transactivator, with Glu/Asp-rich carboxy-terminal domain, 2)
- Trim2 (tripartite motif-containing 2)
- Aggf1 (angiogenic factor with G patch and FHA domains 1)
- Mta1 (metastasis associated 1)
- Adgrg6 (adhesion G protein-coupled receptor G6)
- Cpt1c (carnitine palmitoyltransferase 1c)
- Tead2 (TEA domain family member 2)
- Hmgb2 (high mobility group box 2)
- Trim44 (tripartite motif-containing 44)
- Klhl21 (kelch-like 21)
- Sap18 (Sin3A-associated polypeptide 18)
- Lsr (lipolysis stimulated lipoprotein receptor)
- Cux2 (cut-like homeobox 2)
- Hoxb6 (homeobox B6)
- Smarce1 (SWI/SNF related BAF chromatin remodeling complex subunit E1)
- Prdx5 (peroxiredoxin 5)
- Timm8b (translocase of inner mitochondrial membrane 8B)
- Scin (scinderin)
- Cyp7b1 (cytochrome P450, family 7, subfamily b, polypeptide 1)
- Pole3 (polymerase (DNA directed), epsilon 3 (p17 subunit))
- Rarb (retinoic acid receptor, beta)
- Klf9 (Kruppel-like transcription factor 9)
- Gart (phosphoribosylglycinamide formyltransferase)
- Bmp2 (bone morphogenetic protein 2)
- Elk4 (ETS transcription factor ELK4)
- Rorc (RAR-related orphan receptor gamma)
- Hes5 (hes family bHLH transcription factor 5)
- Smarca5 (SNF2 related chromatin remodeling ATPase 5)
- Zfp91 (zinc finger protein 91)
- Idh3a (isocitrate dehydrogenase 3 (NAD+) alpha)
- Hmga1 (high mobility group AT-hook 1)
- Foxj2 (forkhead box J2)
- Tfe3 (transcription factor E3)
- Zbtb43 (zinc finger and BTB domain containing 43)
- Tcf7l1 (transcription factor 7 like 1 (T cell specific, HMG box))
- Rela (Rela proto-oncogene, NFKB subunit)
- Uqcrh (ubiquinol-cytochrome c reductase hinge protein)
- Pax2 (paired box 2)
- Afm (afamin)
- Pkhd1 (polycystic kidney and hepatic disease 1)
- Preb (prolactin regulatory element binding)
- Kpna2 (karyopherin subunit alpha 2)
- Extl3 (exostosin-like glycosyltransferase 3)
- Hmga1b (high mobility group AT-hook 1B)
- Fhl1 (four and a half LIM domains 1)
- Bop1 (block of proliferation 1)
- Rnf146 (ring finger protein 146)
- Plagl2 (pleiomorphic adenoma gene-like 2)
- Tacc3 (transforming, acidic coiled-coil containing protein 3)
- Esrrg (estrogen-related receptor gamma)
- Rad18 (RAD18 E3 ubiquitin protein ligase)
- Ncoa1 (nuclear receptor coactivator 1)
- Tfap2b (transcription factor AP-2 beta)
- Gata3 (GATA binding protein 3)
- Hmgb1 (high mobility group box 1)
- Stx2 (syntaxin 2)
- Tfdp1 (transcription factor Dp 1)
- Sox4 (SRY (sex determining region Y)-box 4)
- Dkk1 (dickkopf WNT signaling pathway inhibitor 1)
- Nr3c2 (nuclear receptor subfamily 3, group C, member 2)
- Otub1 (OTU domain, ubiquitin aldehyde binding 1)
- Rnf43 (ring finger protein 43)
- Slc23a2 (solute carrier family 23 (nucleobase transporters), member 2)
- Anapc11 (anaphase promoting complex subunit 11)
- Ptger2 (prostaglandin E receptor 2 (subtype EP2))
- Fblim1 (filamin binding LIM protein 1)
- Ncoa3 (nuclear receptor coactivator 3)
- Pja1 (praja ring finger ubiquitin ligase 1)
